Organism: Mus musculus
Source: miEAA, miRTarBase mature

microRNAs (1):
- mmu-miR-541-5p

microRNA set: Rbm22
